Organism: Danio rerio
Source: FishEnrichr library GO Biological Process 2018
Set type: genes annotated to a Gene Ontology biological process

Genes (16):
sox10, her11, cct3, notch3, her5, hes4, crx, rflna, rflnb, med23, tm4sf4, her8a, id1, notch1a, neurog1, hes3

Set: negative regulation of cell development (GO:0010721)
